PRDM15 (PR/SET domain 15)
Homo sapiens, ChEA3 tissue library, brain

Content: genes co-expressed with the factor in samples of this tissue

Co-expressed genes (300):
C21orf140 UMODL1 DSCR8 KRTAP11-1 VDAC2P1 POLR2CP1 AF121897.4 METTL21AP1 GAPDHP16 CH507-9B2.4 LLPHP2 DSTNP1 LIPI CH507-9B2.1 RPL18AP2 ABCG1 ITSN1 RPS26P5 SAMSN1 RBPMSLP RPL12P9 TMEM97P1 PDXK AP000322.53 CH507-396I9.3
AP000295.9 RNGTTP1 SLC5A3 CBR3 TRPM2 FBXW11P1 SSR4P1 SON TRAPPC10 RPS26P4 ERG MRPL51P2 KRTAP8-1 EVA1C AF165138.7 RPS9P1 NCAM2 RP11-718M20.5 RBM11 HMGN1P2 DYRK1A DNMT3L KRTAP6-1 PWP2 TPT1P1
AP001425.14 FDX1P2 TIMM9P2 UBASH3A KRTAP7-1 KRTAP19-8 RP11-2H8.3 PRM1 SMIM11 PRM2 TCP10L FTCD TPTE DSCAM TSPEAR DPRXP5 RIPK4 ETS2 ZNF299P ITGB2 IFNAR1 H2BC1 USP25 ERLEC1P1 URB1
BACH1 AGPAT3 MORC3 DSCR4 TMPRSS2 SLC37A1 CH507-152C13.3 SPATA20P1 KRTAP20-1 NEK4P1 KCNE2 DNAJC28 RP11-63A23.2 SPATC1L SLC6A6P1 CLDN8 MAP3K7CL AL354822.1 SYNJ1 ICOSLG B3GALT5 RBMX2P1 KRTAP8-2P AP000563.2 PCBP2P1
KRTAP20-4 RIMKLBP1 IL10RB PCBP3 MX2 DEFB124 RNF6P1 TCP10L2 BP-21201H5.1 HLCS AP000275.64 TMPRSS3 RPL37P3 IGSF5 DIP2A BRWD1 DOP1B C2CD2 GRIK1 ADAMTS5 PCNT SNRPGP4 ADARB1 RPL39P40 H2AC1
KRTAP20-3 RAD23BP3 SH3BGR AIRE RUNX1 CYCSP42 RP11-430G17.1 VPS26C PKNOX1 ZBTB21 AF038458.4 SLC6A19 AMTN NRIP1 KRTAP19-6 CLDN14 AC004022.8 ATP5MFP1 CH507-9B2.9 ABCC13 HUNK CLIC6 CLDN17 IFNAR2 SETD4
BP-2171C21.6 TMEM50B LTN1 IRGC SIM2 NT5DC3 IFNGR2 KRTAP20-2 BX072566.1 SNRPGP13 LCA5L TEKT4P2 C21orf91 CH507-9B2.3 KCNE1 PPP1R2P2 MCM3AP SNX19P3 PFKL GET1 WDR4 H2AZP1 USF1P1 DCP1A SIK1
RSPH1 PRKG1 ERVFRD-1 CCDC125 FAM3B KLRD1 KCNJ6 IMPDH1P11 ADGRF1 HSPA13 HTN1 CRYAA RP11-153M7.3 TIGD1 HSF2BP HEMK2 KRTAP8-3P TEKT4 USP16 KYNU LOC102723475 ACOT11 RP11-529A4.4 CCDC148 DYNAP
CH507-42P11.8 PDE9A ELOA3P EPPIN TUBA3C AL023806.1 SULT1C5P OLIG2 TMEM212 PAXBP1 CBR1 ZC3H11D ACSM2A ERVW-1 SRSF9P1 RPSAP64 PARP15 LRRC3 PCP4 SLC2A5 GADL1 POTEC ANKLE1 XAF1 CFLAR
EXOSC3P1 AKR1B15 PRMT2 AC008072.1 TNP1 FAM241A BACE2 AC008914.1 TTC3 ZNF471 TCAF2 CFAP69 NPAP1 KRTAP22-2 APOL4 DUXAP9 POLR2J3 SFT2D2 JAM2 MTND5P1 INTU RP11-536C10.3 LINC02898 SZT2 SHC4
RGPD5 WDPCP RP11-455G16.1 SPTLC3 ARHGAP15 RNF135 CRYZL1 CLN5 TPH2 EEF1A1P20 RRP1 GXYLT1P4 DONSON SNX18P12 RWDD2B RP11-45M22.4 ZNF814 AP002962.1 AL596220.1 CH507-9B2.5 RP11-262H14.5 MCC RPS5P2 C4BPB RP11-749H20.3
YBEY LHFPL5 RPAP2 SLC16A4 SHISA9 IGFL4 CCDC57 SMIM11B NOPCHAP1 FRK CSPG4P12 LINS1 RP11-529P9.1 CAPS2 DNM1P51 RP11-484L7.2 HTN3 WFDC1 HSD17B2 GAPDHP14 RBKS ZSCAN30 RIMKLB APOL6 PUS7L
